Organism: Sus scrofa
Source: Gene Ontology annotations
Aspect: molecular function
Evidence codes: IEA electronic annotation

Genes annotated directly (2):
- NAE1: contributes to, IEA | enables, IEA
- UBA3: enables, IEA

GO term: NEDD8 activating enzyme activity
Catalysis of the initiation of the NEDD8 (RUB1) conjugation cascade.
Identifier: GO:0019781
Synonyms: RUB1 activating enzyme activity
Parent terms: is a ubiquitin-like modifier activating enzyme activity
